childhood acute megakaryoblastic leukemia
Rattus norvegicus, Rat Genome Database disease ontology annotations

An acute megakaryocytic leukemia that is characterized by fusion oncogenes involving transcriptional regulators in childhood.

Identifier: DOID:0080794
Synonyms: acute megakaryoblastic leukemia without Down syndrome; pediatric non-Down syndrome acute megakaryoblastic leukemia
Parent terms: is a childhood leukemia; is a acute megakaryocytic leukemia
Evidence codes: ISO sequence orthology

Genes annotated directly (2):
- Epor (erythropoietin receptor): ISO from ClinVar PMID:17488692
- Setd2 (SET domain containing 2, histone lysine methyltransferase): ISO from ClinVar PMID:27993330
